Relations of Homo sapiens CLUAP1 in MSigDB transcription factor motif sets, through Pathway Commons

CLUAP1 has its expression controlled by NR6A1.